Organism: Homo sapiens
Source: Harmonizome dataset HMDB Metabolites of Enzymes
Set type: metabolite
Association: protein-metabolite associations by manual literature curation
Measurement: association by literature curation

Genes (34):
- APOA1 (apolipoprotein A1)
- APOA4 (apolipoprotein A4)
- APOA5 (apolipoprotein A5)
- APOB (apolipoprotein B)
- APOC3 (apolipoprotein C3)
- APOE (apolipoprotein E)
- CD36 (CD36 molecule (CD36 blood group))
- CEL (carboxyl ester lipase)
- CES1 (carboxylesterase 1)
- CETP (cholesteryl ester transfer protein)
- CPT1A (carnitine palmitoyltransferase 1A)
- CPT1B (carnitine palmitoyltransferase 1B)
- CPT2 (carnitine palmitoyltransferase 2)
- DGAT1 (diacylglycerol O-acyltransferase 1)
- DGAT2 (diacylglycerol O-acyltransferase 2)
- LIPA (lipase A, lysosomal acid type)
- LIPC (lipase C, hepatic type)
- LIPE (lipase E, hormone sensitive type)
- LIPF (lipase F, gastric type)
- LIPG (lipase G, endothelial type)
- LPL (lipoprotein lipase)
- MGLL (monoglyceride lipase)
- MOGAT1 (monoacylglycerol O-acyltransferase 1)
- MOGAT2 (monoacylglycerol O-acyltransferase 2)
- MOGAT3 (monoacylglycerol O-acyltransferase 3)
- MTTP (microsomal triglyceride transfer protein)
- P4HB (prolyl 4-hydroxylase subunit beta)
- PLB1 (phospholipase B1)
- PNLIP (pancreatic lipase)
- PNLIPRP1 (pancreatic lipase related protein 1)
- PNLIPRP2 (pancreatic lipase related protein 2 (gene/pseudogene))
- PNPLA3 (patatin like domain 3, 1-acylglycerol-3-phosphate O-acyltransferase)
- PNPLA4 (patatin like domain 4, phospholipase and triacylglycerol lipase)
- SLC27A1 (solute carrier family 27 member 1)

Gene list: TG(16:1(9Z)/20:5(5Z,8Z,11Z,14Z,17Z)/18:1(11Z))
Link: http://www.hmdb.ca/metabolites/HMDB48986
